Organism: Xenopus laevis
Source: Gene Ontology annotations
Aspect: biological process
Evidence codes: ISS sequence or structural similarity

Genes annotated directly (2):
- zfp36l2.S (ZFP36 ring finger protein-like 2 S homeolog): acts upstream of or within, ISS
- zfp36l2.L (ZFP36 ring finger protein-like 2 L homeolog): acts upstream of or within, ISS

GO term: negative regulation of stem cell differentiation
Any process that stops, prevents or reduces the frequency, rate or extent of stem cell differentiation.
Identifier: GO:2000737
Parent terms: is a negative regulation of cell differentiation; is a regulation of stem cell differentiation
Regulates: negatively regulates stem cell differentiation
